Organism: Homo sapiens
Source: Enrichr library WikiPathways 2016
Set type: genes taking part in a curated pathway
Resource: http://www.wikipathways.org/index.php/Download_Pathways

Genes (9):
MECP2 TET3 TDG IDH1 TET2 DNMT1 MBD3 TET1 IDH2

Gene list: Cytosine methylation Homo sapiens WP3585
